Organism: Nakaseomyces glabratus CBS 138
Source: Gene Ontology annotations
Aspect: biological process
Evidence codes: IEA electronic annotation

Genes annotated directly (2):
- CAGL0L09020g: acts upstream of or within, IEA
- CAGL0H09438g: acts upstream of or within, IEA

GO term: karyogamy involved in conjugation with cellular fusion
During sexual reproduction, the creation of a single nucleus from multiple nuclei as a result of fusing the lipid bilayers that surround each nuclei. This occurs after cytogamy.
Identifier: GO:0000742
Parent terms: is a karyogamy; part of conjugation with cellular fusion
